# isradipine

Organism: Homo sapiens
Source: DSigDB
Evidence: PubChem bioassay activity

Targets (5):
- AHR (aryl hydrocarbon receptor)
- APAF1 (apoptotic peptidase activating factor 1)
- CYP1A2 (cytochrome P450 family 1 subfamily A member 2)
- CYP3A4 (cytochrome P450 family 3 subfamily A member 4): Potency 10.0 uM
- NPSR1 (neuropeptide S receptor 1): Potency 12.5893 uM
